peptidyl-serine phosphorylation
Homo sapiens, Harmonizome dataset GO Biological Process Annotations 2015

The phosphorylation of peptidyl-serine to form peptidyl-O-phospho-L-serine. (Gene Ontology, GO_0018105)

Link: http://amigo.geneontology.org/amigo/term/GO:0018105
Set type: biological process

Genes (102):
AKT1 ATM ATR AURKA AURKB AURKC BCL2 BRSK2 CAMK2A CAMK2B CAMK2D CAMK4 CCNB1 CDC7 CDK1 CDK2 CDK5 CDK5R1 CLK1 CLSPN CRIPTO CSNK1A1 CSNK1A1L CSNK1D CSNK1G1
CSNK1G2 CSNK1G3 DCX DYRK1A EIF2AK3 EPO ERN1 GAS6 GRK2 GSK3B HIPK2 HIPK3 HIPK4 HMGA2 IKBKB IL24 ILK LMTK2 LRRK2 MAP2K2 MAP3K10 MAP3K12 MAP4K1 MAPK1 MAPK12
MAPK13 MAPK14 MAPK7 MAPK8 MAPKAPK2 MAPKAPK3 MAPKAPK5 MKNK1 MKNK2 MORC3 MTOR MYO3A MYO3B NEK6 NLK PAK2 PDGFB PDK3 PINK1 PKD1 PLK1 PRKAA1 PRKAA2 PRKACA PRKCA
PRKCE PRKCZ PRKD1 PRKD2 PRKDC PRKG2 PRKX RICTOR RIPK1 RPS6KA2 RPS6KA4 RPS6KA5 SMG1 SRC STK39 STK4 TAF1 TGFBR1 TGFBR2 TLK2 TNKS TTBK1 TTBK2 UHMK1 VRK1
VRK2 VRK3
